Organism: Homo sapiens
Source: ChEA3 tissue library, innate immunity
Content: genes co-expressed with the factor in samples of this tissue

Co-expressed genes (300):
S100A9 HAL PADI4 S100A12 OR52K2 S100A8 TSPAN16 MSRB1 RXFP2 RBP7 MTARC1 GPBAR1 LTB4R HP SIRPB1 LGALS12 NLRP12 CMTM2 RNASE2 SIGLEC22P CD1D FCN1 RP4-576H24.2 VSTM1 HBB
FPR1 RNASE3 HBA1 LILRA2 ASGR1 KRT18P31 OR52K3P CFP AC012314.19 MTMR11 OR51R1P DEFA1B ICAM3 CSF3R VSIR DEFA3 NAPRT DEFA4 PLBD1 RPH3A EEF1DP3 OR52K1 CD244 HBA2 CIDEB
TSPO RAB3D CEACAM4 SLC46A2 BST1 C19orf38 LILRA1 RP11-175B9.2 PGLYRP1 CXCR2 LCN2 MNDA PYCARD F5 TSPAN32 RP11-379K17.5 GCA NHSL2 F12 SULT1A4 TESC RGS2 ROPN1L PEAK3 RP11-476C8.2
TNFRSF10C P2RY13 AHSP RP11-240E2.2 VNN3P KCNH3 OR56B3P VIPR1 ARRDC1 RAB37 ICAM2 PDSS1P1 CTD-3214H19.16 BMX SLC35A1 EPB42 AGTRAP RP1-229K20.9 NINJ2 CARS2 RP11-576C12.1 CORO1A DUSP1 RGS19 HACD4
FRAT1 SLC19A1 AP004289.2 RP1-229K20.8 RASGRP4 C3orf86P HBD S1PR4 BPI PGLYRP2 TAS2R60 CLEC12A TSEN34 IER2 SIGLEC14 TRIM7 HBM SIRPD RP11-106E7.1 ADISSP MTND1P11 CCND3 MPP7 PNMA5 OPRL1
RP4-687K1.2 TSPAN2 CMTM7 S100Z ELOVL3 ECH1 GIMAP1 FBXL5 CDA ALAS2 USP3 NHERF1 CD300C HEBP2 RP5-1163L11.2 H3P6 TMEM256-PLSCR3 RAB24 GIMAP7 FOLR3 RETN CATSPER1 TMEM179B MCEMP1 SLC24A4
HBG2 SIRPB2 STING1 TLR5 STX10 WDR83OS TMEM71 RHAG GTF3AP2 RP3-355L5.3 NUP214 DNTTIP1 TOR2A MYL4 FOS CD33 CCNG1P1 RP11-335E14.1 AC010970.2 TMEM205 RGS18 MEGF9 CRISPLD2 RP11-670E13.3 CYP2T1P
ANG NOTCH2NLA AC008984.7 CSTA FAAH CA1 C1orf162 RP11-515C16.1 LILRA5 CTD-2165H16.3 RPUSD3 GAPDHP47 TSPO2 RP11-166N6.3 SLC16A5 DENND10 C16orf54 RAB27A HDHD5 ADHFE1 BIN2 CBX5P1 GYPB UPK3A FAM217B
SELP RP13-726E6.2 NUDT16L2P AC011380.8 PRAM1 ZBED11 OXLD1 ZNF467 RNF7 HLA-DRB9 ARHGEF33 MPV17 CA5BP1 LSM10 NDUFS7 SELENBP1 C11orf21 MRPL55 PROK2 ZBTB16 TKT EXOSC5 CPPED1 FRAT2 GIMAP4
LIMD2 EIF4EBP1P1 EEF1DP7 NOL12 IDH3B EDN2 SUPT4H1 HRH2 IFIT1B ROGDI RP1-229K20.5 TREM1 MTCO3P23 PDZK1IP1 CLEC12B AL078584.1 GJA6P RP11-115L11.1 CD55 BOLA1 LST1 PRELID1 SELL ZNF511 STK17B
CTD-2514C3.1 RPS15AP27 OR7E145P FAM120B LL22NC03-88E1.18 HEMGN UBE2CP1 ACOT8 FES PDLIM2 TUBB1 VNN2 ARHGAP9 PSTPIP1 OR52P2P ARHGAP1 VPS28 RP11-299A16.1 IDH3G LAT2 RP11-497H16.7 ATP5MC2 CYB561D2 IGKV2D-28 RP11-203L2.3
PEMT ATP23 HBQ1 TREX1 BCKDK RP13-128O4.3 PSMB10 TRAPPC5 RP11-398A8.2 RP4-576H24.4 SHKBP1 DEFA8P EPHX3 MTND2P26 HIGD2A SLX1B SLC2A9 VPS25 LRRC25 IFITM2 SHISA5 RP11-167N4.4 B9D2 RP4-799G3.2 ZSWIM2

Transcription factor: NFE2 (nuclear factor, erythroid 2)
